Disease: focal segmental glomerulosclerosis 1
Species: Rattus norvegicus
Database: Rat Genome Database disease ontology annotations
Description: A focal segmental glomerulosclerosis that has material basis in an autosomal dominant mutation of the ACTN4 gene on chromosome 19q13.2.
Identifier: DOID:0111128
Synonyms: focal sclerosis with hyalinosis; FSGS1
Parent terms: is a autosomal dominant disease; is a focal segmental glomerulosclerosis
Evidence codes: IMP mutant phenotype; ISO sequence orthology; ISS sequence or structural similarity

Genes annotated directly (28):
- Ace (angiotensin I converting enzyme): treatment, IMP PMID:8505110
- Actn4 (actinin alpha 4): ISO from OMIM; ISO from ClinVar PMID:10700177; ISS from MouseDO
- Arhgap24 (Rho GTPase activating protein 24): ISO from ClinVar
- C3 (complement C3): ISO from ClinVar PMID:17634448
- Cd2ap (CD2-associated protein): ISO from ClinVar PMID:25741868
- Cfb (complement factor B): ISO from ClinVar PMID:25741868
- Cfi (complement factor I): ISO from ClinVar PMID:18825487
- Col4a4 (collagen type IV alpha 4 chain): ISO from ClinVar PMID:17396119
- Col4a5 (collagen type IV alpha 5 chain): ISO from ClinVar PMID:10561141
- Coq2 (coenzyme Q2, polyprenyltransferase): ISO from ClinVar PMID:25741868
- Crb2 (crumbs cell polarity complex component 2): ISO from ClinVar PMID:25741868
- Cubn (cubilin): ISO from ClinVar PMID:25741868
- Eya1 (EYA transcriptional coactivator and phosphatase 1): ISO from ClinVar PMID:10991693
- Inf2 (inverted formin 2): ISO from ClinVar PMID:21866090
- Itgb4 (integrin subunit beta 4): ISO from ClinVar PMID:25741868
- Lamb2 (laminin subunit beta 2): ISO from ClinVar PMID:20556798
- Lmx1b (LIM homeobox transcription factor 1 beta): ISO from ClinVar PMID:25741868
- Myh9 (myosin, heavy chain 9): ISO from ClinVar PMID:19557653
- Nphp1 (nephrocystin 1): ISO from ClinVar PMID:25741868
- Nphp4 (nephrocystin 4): ISO from ClinVar PMID:25741868
- Nphs2 (NPHS2 stomatin family member, podocin): ISO from ClinVar PMID:14978175
- Nup107 (nucleoporin 107): ISO from ClinVar
- Plce1 (phospholipase C, epsilon 1): ISO from ClinVar PMID:18975016
- Pmm2 (phosphomannomutase 2): ISO from ClinVar PMID:10386614
- Rpgrip1l (Rpgrip1-like): ISO from ClinVar PMID:19430481
- Scarb2 (scavenger receptor class B, member 2): ISO from ClinVar PMID:25088547
- Smarcal1 (SNF2 related chromatin remodeling annealing helicase 1): ISO from ClinVar PMID:11799392
- Wt1 (WT1 transcription factor): ISO from ClinVar PMID:10571943
